# molybdenum cofactor deficiency

Organism: Rattus norvegicus
Source: Rat Genome Database disease ontology annotations
Evidence codes: ISO sequence orthology

A metal metabolism disease characterized by encephalopathy that worsens over time resulting from the absence of molybdenum cofactor which leads to accumulation of toxic levels of sulphite and neurological damage.

Genes annotated directly (2):
- Mocs1 (molybdenum cofactor synthesis 1): ISO from CTD
- Mocs2 (molybdenum cofactor synthesis 2): ISO from ClinVar PMID:16021469

Further genes annotated to more specific terms (2):
Gphn Mocs3

Identifier: DOID:0111165
Synonyms: combined deficiency of sulfite oxidase, xanthine dehydrogenase and aldehyde oxidase; COMBINED MOLYBDOFLAVOPROTEIN ENZYME DEFICIENCY; MOCOD
Parent terms: is a metal metabolism disorder
Child terms with annotated genes: molybdenum cofactor deficiency type B (2); molybdenum cofactor deficiency type A (2); molybdenum cofactor deficiency type C (1); Molybdenum cofactor deficiency, type B2 (1)
